# SOX2 (SRY-box transcription factor 2)

Organism: Homo sapiens
Source: ChEA3 tissue library, urinary
Content: genes co-expressed with the factor in samples of this tissue

Co-expressed genes (300):
CNMD, LIN28A, L1TD1, HES3, C1orf94, TRIM71, GET1P1, CRIPTO, USP44, OTX2, DNMT3B, CYP2A13, RP11-640N20.6, VRTN, FGFBP3, CFAP95, FEZF1, NLGN4X, SLC7A3, RP5-1155K23.4, LRRN1, TERF1, GARIN1B, POLR3G, ZFP42,
AASS, RP11-486M3.3, DPPA5, DAZL, RIT2, OPTC, PTPRZ1, CUZD1, POU5F1, ZSCAN10, CACNG7, FAM131B, GUCA1A, UGP2, PMEL, ANOS1, APELA, UCMA, GABRA5, CCDC63, HLA-DPA3, NANOGP8, GPC4, SYT6, NR6A1,
DPPA4, SEPHS1, RP11-547M24.1, RP11-277E18.2, NKAIN1, TUNAR, ZIC3, LHFPL1, GABRB3, RND2, CENPVL1, RP11-141O19.1, C13orf42, IGSF1, AP1S2, PHC1, KRTAP13-4, LRAT, HAPLN4, STK26, CPNE9, SYNDIG1L, RPL39L, RP11-359E7.3, GPR176,
ECEL1P2, NAP1L3, GYG2, CAMKV, HNRNPA1, C19orf84, MTA3, CRABP1, RP11-320A16.1, BNIP3P9, HTR1A, SALL2, GPR139, ECEL1P1, CRYBA4, HSP90AB1, NLN, OR52A1, GRID2, RP11-350D17.3, CRYGEP, FOXA3, HCN4, GH2, TMEM151B,
C5orf47, FOXH1, MSANTD3-TMEFF1, PLA2G3, PROKR1, GPM6B, GRPR, GPR19, MEGF10, EIF4E1B, VN1R46P, CHGA, CTD-2561J22.3, CTPS2, PLAAT5, PDYN, LRRK1, CST11, PKIB, CCKBR, NKX1-2, TMEM132B, PRDM14, PPM1J, PABPC1L2B,
CTD-2537I9.19, SINHCAF, CYP26A1, SLC2A3, CCDC172, TAFA4, GLS2, GLT1D1, ADD2, CHRNA9, PCYT1B, IDO1, CYP2S1, HTR3A, VAT1L, RP11-478C6.5, AKAP14, VASH2, ATP1A2, CCNG1, GTF2E1, CENPH, SLC16A1, OR52N2, PSIP1,
RIMS3, RP11-114H24.2, SLC27A6, ACTN3, NELL2, RMI2, IGF2BP3, ZNF649, LCN9, TMEM121B, FKBP1B, UNC5D, HSPE1-MOB4, SPATA31A6, GFY, M1AP, KIF5A, TNFSF11, CDX4, RP11-554D14.2, MSH2, TENT5B, TEX13B, RAB39B, BUB1B,
SLC25A3P1, SEPTIN3, GJA1, RP11-240B13.2, OR7E5P, EIF2AK4, AGPAT5, ANO10, HHLA1, CEBPZ, MOB4, CCNB1IP1, PTPN5, CATSPER4, ZDHHC22, INPP5F, CDCA7L, RP11-359H3.1, PPP1CC, NANOGP2, GDPD2, CALN1, PAICSP7, PLP1, DPPA3,
DPYSL3, RP11-78F17.3, CTD-2195M15.1, ETV3L, NAP1L2, AZGP1P2, RPL7P20, RNASEH1P1, SET, RAD1P2, PDZD4, CD24, NUDT10, GLT6D1, SALL4, RBPMS2, DEPDC1B, JPH4, LRIG1, RAB3C, CA11, RLN3, MAGEB3, LRRC37A12P, TESMIN,
FAM90A28P, NDUFAF7, ABHD12B, PSAT1, IGSF21, FZD7, PRB3, IGLON5, NPM1, FNDC7, MSX2P1, NUP54, PCDHA11, LTA4H, PROKR2, CCNJ, KLHL7, ZNF589, SOX3, NME8, HAUS1, CLDN6, ZC4H2, WDHD1, CNTNAP2,
RP11-168P6.2, DPPA2, TAFA3, AC072052.7, SYN3, SCGB3A2, TMEM132D, SNRPN, DLGAP5, SCG3, FXYD7, PAPSS1, SFRP1, TSGA10IP, GCNT2, GFPT2, PPIAP14, B3GNT7, WNT8A, NUDCD1, VRK1, BCAT1, MAGEB1, KLRF2, KIF5C,
NPIPA2, LARP7, DESI2, CTSV, KLHL23, RRAS2, NUDT11, CRYGB, ZIC2, PHC1P1, HSD17B4, ADAMTS19, PYDC1, UBE2G1, CTD-2207O23.12, FAM209B, KYAT3, TNFRSF8, TRAPPC13P1, LCK, ZFAND6, TRIM36, C2orf78, AKIRIN1, IGFBPL1
